# cis-Golgi network membrane (GO:0033106)

Organism: Mus musculus
Source: miEAA, GO Annotations indirect mature

microRNAs (11):
mmu-miR-126a-5p, mmu-miR-181a-5p, mmu-miR-181b-5p, mmu-miR-181c-5p, mmu-miR-181d-5p, mmu-miR-190a-5p, mmu-miR-26a-5p, mmu-miR-3058-5p, mmu-miR-324-3p, mmu-miR-3473c, mmu-miR-712-5p
